Organism: Xenopus laevis
Source: Alliance of Genome Resources disease annotations
Evidence codes: IEA electronic annotation

Associated genes (1):
- tnnt2.L (troponin T2, cardiac type L homeolog): implicated via orthology, IEA based on TNNT2 (Hsa)

Disease: familial restrictive cardiomyopathy 3
A restrictive cardiomyopathy that has material basis in heterozygous mutation in the TNNT2 gene on chromosome 1q32.1.
Identifier: DOID:0111427
Synonyms: RCM3; restrictive cardiomyopathy 3
Parent terms: is a restrictive cardiomyopathy
